hsa-miR-4715-5p
Homo sapiens, Harmonizome dataset TargetScan Predicted Nonconserved microRNA Targets

Link: http://www.targetscan.org/cgi-bin/targetscan/vert_70/targetscan.cgi?mirg=hsa-miR-4715-5p
Set type: microRNA
Association: target gene-microRNA associations predicted using nonconserved miRNA seed sequences
Measurement: association by computational motif search

Genes (233):
CTXN3 MYOT SPTLC1 TLR7 NT5E LYRM1 TUSC1 PHKB DCP2 ZNF544 ASXL2 GLT8D2 LSM11 RHOA TMEM52B NCEH1 COLEC12 RDH5 C8A LGR4 MIER1 RBMXL1 CLU CRISP1 NABP1
MLF1 LONP2 SULT1C2 NCAPH QTMAN TFAM PRPF38B EXT1 SYT1 CT62 CALCOCO2 CSF1R B4GALT6 FKBP10 SMC4 NPY2R IFI27 BRI3 SPEF2 ASCL1 KCTD7 NEDD4 STMN2 ARL5B MYEF2
DRD1 TRAPPC1 INTS5 B3GALNT2 ZFP69 CYSLTR2 PAPPA2 RPUSD4 HOMER1 PPP1R10 EPAS1 RIC1 LDHA SEC13 PIGY PNRC2 ZFAND4 RTL8A ZCCHC3 SSH1 SLCO4C1 ZNF721 CEPT1 PADI1 ABCD2
ADPGK MRPL19 KIAA1143 SCN9A DMRTB1 ZNF512 ABCA10 G6PC2 RAC1 NUDCD2 SYNJ2BP LY75 MKRN1 MRPS14 CSN3 FBXO42 PGGT1B MTHFR RFTN2 SLC26A7 GMNN RIF1 PLPP5 EML4 NIF3L1
DPT MCOLN3 TEX2 PRDM4 ZNRF3 CTTNBP2 NEUROD4 HMGCLL1 HSPB6 MYNN KRT24 ARMS2 ZDHHC22 IQCE WDR81 NDUFB4 DPH6 HDC CD46 BTRC IFNG ATP5MK UBTF SYDE2 GSKIP
C9orf72 ERICH3 DNAJC24 PCSK9 PAFAH1B2 HMGB1 LAMTOR3 GRM5 UFL1 NKD1 SPAG5 CELF2 KLRK1 STMN1 KLRC4-KLRK1 B3GNT4 KTN1 NRARP BET1 DGLUCY SLC39A11 NRSN1 HOXB9 UFM1 SSX2IP
SYNPO2 PDE6B CFL2 ITGB1BP1 FMO2 GJC3 MRPL35 HBS1L MACO1 VSIG10 ABCA8 POPDC3 HYCC2 CDC14A DNAJB14 MAX PIK3CD WDR33 NKX3-1 RNF144B AIM2 PGF ATP2B1 LEPR NAIF1
DISC1 GORASP1 OSGIN2 LHFPL7 IFI44L ATRNL1 ZNF214 RDH10 ANO1 SLC1A1 ANO5 RPS6KC1 ZNF681 TBC1D8 MTTP COLGALT2 LGI2 CLLU1 NDRG4 PRR29 ATAD2 PI15 HMGN4 SSTR2 LINC02915
CDC42EP3 ZNF831 MAP3K7 SLC1A4 MED8 HSD3B1 GABARAPL2 CAPSL CDPF1 ATP10B USP36 EIF2AK3 ZRANB2 FLT4 GET1 RNF208 HEY2 RPRD1A PHACTR4 RALA BMS1 PAPOLB KCNIP1 PBRM1 ROBO1
WDR87 MUC20 RYK ABCG1 SYT6 HCAR1 ENOSF1 MXD3
